Gene list: MOLM16_HAEMATOPOIETIC_AND_LYMPHOID_TISSUE
Species: Homo sapiens
Database: Harmonizome dataset CCLE Cell Line Proteomics
Description: Acute Myeloid Leukemia cell line (Cancer Cell Line Encyclopedia)
Link: https://depmap.org/portal/cell_line/MOLM16_HAEMATOPOIETIC_AND_LYMPHOID_TISSUE
Set type: cell line
Association: gene-cell line associations by differential expression of genes across cell lines
Measurement: protein expression by mass spectrometry

Genes (367):
ARHGEF16 EPDR1 VGF ACTR3B LTBR SGSM3 HM13 PCGF2 ERGIC3 STIM2 URB2 PIGS SYP CLOCK ZNF326 RAB2B RAB35 BLZF1 SRFBP1 FIS1 STX5 SEPTIN4 ZMPSTE24 ANAPC2 FDFT1
PML PAFAH2 ZBTB40 SCAMP4 WDR20 CD46 LPCAT2 MATR3 MAPDA POLRMT SNAPC3 ACOT4 CT45A1 RALGAPB ZDHHC6 ZEB1 TMX2 GLRX2 HASPIN RAN INAVA PGRMC2 LRP5 LRPPRC MCM7
NME3 GNAI1 HARS2 VDAC1 RFFL MARCKS MAP4 LEO1 AMOTL1 TYMS TUSC2 ATP5F1B TFDP2 CAST ADAM15 SRSF5 OSBPL9 PRRC2C RSPRY1 EML2 ITM2C SMCHD1 JAK1 SF3B2 PLCH1
CASK PIK3CA ZFP36L1 FAAH GNPDA1 CRYBG2 CCDC92 HACL1 RWDD4 CARD19 PLIN3 YARS1 PABPC4 NAP1L1 SRGAP1 FAM174A TMEM181 GDPGP1 C18ORF21 GTPBP8 MAK16 DCAF1 SND1 KHSRP LMBRD2
GPN1 TCAF1 TMEM62 TALDO1 BCAR3 EPHB4 NHLRC2 STBD1 COPS3 PPP2CB EDEM3 RAB5A PRG2 VAMP2 OCRL EXOSC9 NUP214 CKAP5 MPDZ LNX2 PRPS1 GFER ATP11A ALYREF AP3S1
SCAI HPCAL1 SLC27A4 PSMD2 DIAPH3 ATP6V1B2 MITF ATP12A MIPEP NUP155 NSUN4 SFXN4 MRPS5 SLC3A2 RIPOR1 UHRF2 TLK2 XPNPEP1 PKN2 SENP3 SPATS2L BOP1 DPP4 POSTN CEP131
CWC27 HS2ST1 SNRNP200 POGLUT1 EPS8L2 ZNF598 COX7A2L NIPSNAP1 GTF2IRD1 PLOD2 EFNA1 DIMT1 YIPF5 FMN1 MYO6 SH3BP4 NSMCE1 TRMU ITGB5 MOV10 BABAM2 COPB1 PAFAH1B2 ZFHX3 KIF11
ALDH2 SCN11A SLC25A29 DYNC1I2 OPLAH CDH11 GAS2L1 RPS3A NR2F2 ENTPD6 AKAP9 DHRS7 ADAMTSL4 KIAA1217 RPS6KB1 CD274 SCARB2 COL4A2 NFU1 CMTM6 WDR33 REEP5 LYZ RPTOR ALDH16A1
RBMXL3 ZNF654 SLC12A7 RGS19 PI3 SAC3D1 ABCB7 ABRAXAS1 TFEB PPRC1 DNAJA4 MGST1 CNBP TTYH3 MOCS1 HABP4 APMAP FZD7 TDRD7 CDC27 NDUFA13 SDHC DCAF8 DNM2 MAT1A
PKP2 RXRA NIP7 BRK1 FRMD5 SNX16 HYCC2 PLEKHG3 ITPR2 FEZ2 PSME4 HINT1 LPCAT1 PEPD RND3 TMTC3 TRPS1 CRYM ATP5F1E NPC1 E2F6 TRIM2 MTCH2 FAS MAP2
SERBP1 ELF1 RIN2 BTF3L4 SLC7A6 ZDHHC13 CUEDC1 WDFY1 IARS1 LDLR MPST CCT7 C2orf76 KIFBP RPS14 DST EIF3B RBMS2 PRMT3 PTAR1 GALNT3 GIGYF2 KCTD3 DHX16 ARFRP1
FOSL2 TNS3 PABIR1 ORC3 CAMSAP2 DCD SNRPA S100A16 TCERG1 TMEM165 ACO1 MGST3 KRT5 SPPL2B GTF2F2 MTA1 LLGL2 MAP2K2 SLC39A10 PHLDA2 IGSF8 CLPX HNRNPH3 CUX1 CDK5RAP3
ATP6V0A2 HNRNPM PNKD PDLIM5 ATP9A FAM114A2 PRAG1 XPO1 LPGAT1 RNF13 PTPN12 PRDX5 CARM1 HSD17B10 ASCC3 TRPM7 UQCC1 PTPN13 CD40 SNTB1 CES1 ZC3H14 GPD1L HPS6 AZF1
CBX5 HSD17B11 KANK4 FASN NIPSNAP3B IRF2BP2 THSD4 TFB2M SRSF6 GATB NDUFA11 DEFA6 RNF2 CTIF RDX KRAS RNF11 IQGAP3 DVL3 SUPT16H PPWD1 PSMA3 EEF2 APOL1 DNAJC2
PREPL MTMR1 RAB2A TSC1 TCEA3 C18orf32 SEC62 PALS1 FBL GSPT1 G6PD TOR1A MAP1S COPS6 RAB21 CTTN NUFIP1
